Organism: Rattus norvegicus
Source: Enrichr library MoTrPAC 2023
Set type: genes responding to endurance training in rat tissues
Resource: https://motrpac-data.org/

Up-regulated or higher (11):
- Gsto2 (glutathione S-transferase omega 2)
- Cpne1 (copine 1)
- AABR07065705.3
- Dcun1d2 (defective in cullin neddylation 1 domain containing 2)
- AABR07051716.1
- Akr1b10 (aldo-keto reductase family 1 member B10)
- Ins2 (insulin 2)
- AABR07016428.1
- AABR07065656.4
- Hdac6 (histone deacetylase 6)
- AABR07017626.1

Gene set: T67-Small-Intestine Male 1W
